Organism: Homo sapiens
Source: Enrichr library GlyGen Glycosylated Proteins 2022
Set type: proteins carrying a glycan
Resource: https://www.glygen.org/

Genes (15):
- CD276 (CD276 molecule)
- CNTN4 (contactin 4)
- FCGBP (Fc gamma binding protein)
- NRCAM (neuronal cell adhesion molecule)
- NTRK2 (neurotrophic receptor tyrosine kinase 2)
- CHL1 (cell adhesion molecule L1 like)
- QSOX1 (quiescin sulfhydryl oxidase 1)
- PLTP (phospholipid transfer protein)
- PIGR (polymeric immunoglobulin receptor)
- EPO (erythropoietin)
- SEMA7A (semaphorin 7A (JohnMiltonHagen blood group))
- CETP (cholesteryl ester transfer protein)
- ITGA5 (integrin subunit alpha 5)
- FBN1 (fibrillin 1)
- SLC3A2 (solute carrier family 3 member 2)

Gene set: G14796IU
